Set: Short rib-polydactyly syndrome, Verma-Naumoff type ORPHA:93271
Species: Homo sapiens
Database: Enrichr library Orphanet Augmented 2021
Set type: genes associated with a disease
Resource: http://www.orphadata.org/

Genes (104):
IQCH, DYNC2LI1, MYH10, PREPL, ABI2, AADAT, EHBP1, SMAD5, MNS1, IFT54, KCTD3, ANKRD26, CKAP5, PFN2, TUSC3, TCAF1, ENAH, FAT1, EFCAB7, YES1, IFT80, MATCAP2, SKIC3, RCN2, SMARCA1,
KIAA1549, LARS1, ZNF214, RBFOX2, TMEM67, ZFYVE9, PTPN11, MATR3, TEAD1, MPDZ, BMPR1A, DST, TTC8, NCKAP1, LRP6, WDR35, ACACA, MAGI3, CFAP263, TRPC1, SIX4, RAB23, TMTC3, IPO9, DIXDC1,
WDR19, GTF2I, SLC30A9, HLTF, DPY19L4, NUCKS1, IFT140, TANC1, ARL6, NBEA, ZC3H14, DYNC1H1, IFT81, MIB1, MAGI1, FKTN, ALMS1, CPLANE1, IFT70A, RPGRIP1L, QSER1, DYNC2I2, CCDC14, KTN1, LRRC49,
MAP1B, ANTXR1, LCA5, PRKCI, ZMYM4, DYNC2I1, AHI1, DLG5, TP53BP1, MID1, DZIP3, FAM161A, TTC3, TJP1, ARHGAP39, RAB40A, CAPRIN1, LRP11, ZNF664, DOCK7, TMEM237, CAND1, CEP290, HECTD2, ZNF112,
DYNC2H1, HACD3, AGAP1, IFT172
